DNA packaging
Mus musculus, miEAA, miRPathDB GO Biological process mature

microRNAs (3):
- mmu-miR-1a-3p
- mmu-miR-222-3p
- mmu-miR-206-3p
